GO term: dihydrolipoamide branched chain acyltransferase activity
Species: Canis lupus familiaris
Database: Gene Ontology annotations
Description: Catalysis of the reaction: N(6)-[(R)-dihydrolipoyl]-L-lysyl-[protein] + 2-methylpropanoyl-CoA = N(6)-[(R)-S(8)-2-methylpropanoyldihydrolipoyl]-L-lysyl-[protein] + CoA. In addition to transferring the 2-methylpropanoyl group when acting on the oxoacid corresponding with valine, this activity also transfers the 3-methylbutanoyl and S-2-methylbutanoyl groups when acting on the oxo acids corresponding with leucine and isoleucine.
Identifier: GO:0043754
Synonyms: dihydrolipoamide branched chain transacylase activity; enzyme-dihydrolipoyllysine:2-methylpropanoyl-CoA S-(2-methylpropanoyl)transferase activity
Parent terms: is a acyltransferase activity, transferring groups other than amino-acyl groups
Aspect: molecular function
Evidence codes: IBA biological aspect of ancestor; IEA electronic annotation

Genes annotated directly (1):
- DBT (dihydrolipoamide branched chain transacylase E2): enables, IEA; IBA
